Organism: Homo sapiens
Source: Harmonizome
Sets of proteins targeted by drugs by data aggregation

CM-352: MMP10, MMP3
MIV-701: CTSK
SKI II: DEGS1, SPHK2, SPHK1
COMPOUND G1 [PMID: 36689364]: EPHX2
AZATADINE: HRH1
CASP 4 INHIB: CASP4
SZ(+)-(S)-202-791: CACNA1S, CACNA1C
AESCULIOSIDE IID: TOP1
THROMBOLYTIC AGENT: SERPINE1
HALOFUGINONE: PTP4A1, EPRS1, WT1, IL2, TNF, SMAD3
COMPOUND 1A [PMID: 24900311]: GPR139
COMPOUND 27 [PMID: 18337095]: CAMK2D
MCH6-17: MCHR1
N-BENZYL BRUCINE: CHRM5, CHRM4, CHRM2, CHRM3, CHRM1
CDK1/2/4 INHIBITOR AG-024322: CDK4, CDK1, CDK2
J18 (GALANIN ANALOGUE): GALR3, GALR1, GALR2
ANTI-EGFRVIII IMMUNOTOXIN MR1-1: EGFR
ANNEXIN I: FPR2
JINGZHAOTOXIN-III: SCN5A
COAGULATION FACTOR VII HUMAN: F7
GSK-189254: HRH3
DS-3801B FREE BASE: MLNR
LYS-COA: KAT2B, EP300
COMPOUND 52 [PMID: 36749735]: EGFR
[TYR36]-PTHRP-(1-36) AMIDE (HUMAN): PTH1R
NUDT7-COV-1: NUDT7
FUMAGILLIN-DERIVED POLYMER CONJUGATE XMT-1107: METAP2
ALPHA-1-PROTEINASE INHIBITOR HUMAN: PRSS1
SERMORELIN ACETATE: GHRHR
ALX 1405: SLC6A5

Collection: DGIdb Drug Targets 2026
